Transcription factor: Nr1d1 (nuclear receptor subfamily 1, group D, member 1)
Organism: Mus musculus
Source: UniBind robust binding sites (part 3 of 5)
Method: ChIP-seq peaks with a well-placed motif match, within 1000 bases of a transcription start site; from most of the collection's experiments

Genes with a site, most supported first, continued:
Mif4gd, Grb2, Tmem94, Fbf1, Jmjd6, Mettl23, Gm11729, Mir1932, Chmp6, Baiap2, Gm11767, Tepsin, Ndufaf8, Slc38a10, ENSMUSG00000085636, Faap100, Mrpl12, P4hb, Npb, Asxl2, 1110002L01Rik, Dnmt3aos, Ldah, ENSMUSG00000112694, Laptm4a,
Gm36495, Hpcal1, Gm49326, Grhl1, Rnf144a, Mir6538, Rsad2, Adi1, Tmem18, Gm29541, Sypl1, 4933406C10Rik, Gm18939, Dock4, Nubpl, Nemf, Sav1, F730035M05Rik, Dhrs7, Gm8075, Syne2, Mthfd1, Gm47525, AI463170, Fut8,
ENSMUSG00000112150, Actn1, Med6, Zfp410, Gm47484, Aldh6a1, Lin52, Ltbp2, Eif2b2, Nek9, Fos, Angel1, Adck1, Gm5655, ENSMUSG00000086689, 1700064M15Rik, Gm10433, Gm48296, Ccdc88c, Atxn3, Rin3, Glrx5, ENSMUSG00000113722, Cyp46a1, Mir1247,
Dio3os, Ppp2r5c, Exoc3l4, Mir3073a, Mir3073b, Tmem179, Nudt14, Pacs2, Dync2i1, Net1, Akr1c12, Akr1e1, ENSMUSG00000094772, Gm28155, Ero1b, B3galnt2, Rala, ENSMUSG00000113528, Zscan26, Zkscan4, H2ac13, H2bc13, ENSMUSG00000105014, H2ac14-ps, ENSMUSG00000105238,
H2bc14, H4c11, ENSMUSG00000104750, H3c7, H2bc9, Acot13, Tdp2, E2f3, Dusp22, Exoc2, ENSMUSG00000056257, Foxc1, Bphl, ENSMUSG00000100932, Gm29458, Dsp, ENSMUSG00000103789, Gm48344, Smim13, ENSMUSG00000114585, Hivep1, Ranbp9, Fam120a, Cdhr2, Pdlim7,
Fbxl21, Hnrnpk, Gm3325, Gm47602, Ptch1, Ercc6l2, Gm47123, ENSMUSG00000110393, Zfp456, Gm28041, Zfp874b, Srd5a1, Nsun2, Trip13, Brd9, Arb2a, Arrdc3, Cetn3, ENSMUSG00000097793, Mtx3, Cmya5, Gm48133, Hexb, ENSMUSG00000114425, Btf3,
Gm9828, Ccnb1, Cwc27, Srek1ip1, Pde4d, Plk2, Hmgcs1, Nim1k, ENSMUSG00000114369, Rpp14, Thoc7, Il3ra, Gm48312, Nudt13, ENSMUSG00000114937, Dusp13b, ENSMUSG00000084940, Lrmda, Gm32307, Slmap, Tasor, Capn7, Eaf1, Mettl6, Gm23946,
Bmpr1a, Ghitm, Cnih1, Gm48933, Ktn1, Parp2, Rpph1, Ndrg2, Arhgef40, Acin1, Ap1g2, Gm23596, Mphosph8, Btf3-ps18, Zmym5, Xpo4, Spata13, Ebpl, Ccdc25, ENSMUSG00000057913, Mir6539, ENSMUSG00000114396, Fhip2b, Xpo7, Lpar6,
Lrrc63, Lcp1, Naa16, Kbtbd6, Diaph3, ENSMUSG00000115548, Gm33299, Oxct1, ENSMUSG00000087221, Cplane1, Dnajc21, Retreg1, Dap, Laptm4b, Klf10, Oxr1, Eny2, Nudcd1, Ext1, ENSMUSG00000116498, ENSMUSG00000099958, 4933427E11Rik, Jrk, Ly6d, ENSMUSG00000101132,
Ly6c2, Gsdmd, Eef1d, Tigd5, Mapk15, Zfp647, Apol7a, Csnk1e, Cbx7, Sack1f, ENSMUSG00000098867, Cyp2d26, Gm20324, Scube1, Samm50, Plxnb2, Tymp, Rapgef3, Mcrs1, 1700120C14Rik, Racgap1, Lima1, Gm49494, Gm49499, Krt18,
Espl1, Gm49479, Sp1, Pcbp2, Tarbp2, Gm10830, ENSMUSG00000101356, Naa60, Gm20695, Trap1, Glyr1, Ubn1, Hapstr1, Atf7ip2, Nubp1, Litaf, Cpped1, Ercc4, A930007A09Rik, Nde1, Cep20, Spidr, 2610318N02Rik, Mir301b, Klhl22,
AA914427, Cldn5, Hira, Mrpl40, Eif2b5, Abcf3, Gm15760, Tmem41a, ENSMUSG00000092545, Tmem44, Lmln, Snx4, Zfp148, Parp9, Dtx3l, Kpna1, ENSMUSG00000086324, Gm15638, Cd47, Crybg3, Arl13b, 4930453N24Rik, Btg3, Gm32624, Rwdd2b,
Hunk, Mrap, A930006K02Rik, Gm49626, Gm49625, Dnajc28, ENSMUSG00000116846, Dop1b, Lca5l, Sh3bgr, Igsf5, Gm49948, Ripk4, Ezr, Cep43, Gm24794, Acat3, 4930474M22Rik, Pdcd2, Riok2, Gm53028, Zfp229, Zfp947, Tbc1d24, Ccnf,
E4f1, Rps2, Snora64, Snora78, ENSMUSG00000090101, Rab40c, Gm16278, Gm16580, ENSMUSG00000085846, Gm36199, Ccdc167, ENSMUSG00000117434, Hsf2bp, Rrp1b, Pdxk-ps, ENSMUSG00000084600, Zfp871, ENSMUSG00000091968, Zfp870, Zfp414, Daxx, BC051226, ENSMUSG00000092512, Ppt2, Gm20460,
Hspa1b, Csnk2b, Gpank1, Bag6, Mrps18b, Ppp1r10, Trim39, Trim26, Trim15, Ppp1r11, H2-M6-ps, Clic5, Mrpl14, Tmem63b, Lrrc73, Zfp318, Mir6976, Mea1, Klhdc3, Sema6b, Tnfaip8l1, Ndufa11, Mllt1, Gtf2f1, ENSMUSG00000109739,
Crb3, Tgif1, Myl12b, Gm18738, Ehd3, Slc30a6, Birc6, Ttc27, Fez2, Atl2, Gemin6, Slc3a1, Srbd1, Bambi, Zfp438, Wac, ENSMUSG00000117505, ENSMUSG00000092097, Colec12, Esco1, Abhd3, 4930563E18Rik, Ttc39c, Osbpl1a, Cdh2,
Ino80c, Slc39a6, Elp2, Slc25a46, ENSMUSG00000092124, Stard4, Gm10548, Reep5, Fam13b, Nme5, Cdc25c, ENSMUSG00000097755, Fam53c, Spata24, Gm50318, ENSMUSG00000100320, Hbegf, Slc4a9, Tmco6, Zmat2, Gm23205, Prr16, Lmnb1, Marchf3, Isoc1,
Synpo, Ndst1, Psmg2, Cep76, Seh1l, Gm26910, Acaa2, Gm23119, Lipg, Ier3ip1, ENSMUSG00000117732, Nfatc1, Zfp236, Gm10524, Zfp407, Gm45871, Gm36608, Unc93b1, Acy3, Aip, Ssh3, Kdm2a, Top6bl, Rbm14, Gm21992,
Yif1a, Znrd2, Gm50387, Scyl1, Malat1, Frmd8, Dpf2, Gm42067, Cdc42ep2, Mrpl49, Fau, Ppp1r14b, Fkbp2, Dnajc4, Mir6991, Atl3, Slc22a28, Gm25855, Gm25894, ENSMUSG00000108414, Tmem223, Taf6l, Zbtb3, Uqcc3, Mta2,
Fads1, Tmem138, Cyb561a3, Mrpl16, Keg1, Rfk, Gm50136, 2410080I02Rik, Ptar1, Pabir1, Lipa, Gm50173, Cep55, ENSMUSG00000069554, Plce1, Tbc1d12, Pdlim1, Tm9sf3, Pik3ap1, Ankrd2, Scd2, ENSMUSG00000100417, Gm50196, Ldb1, Actr1a,
Wbp1l, Gsto2, Mxi1, Zdhhc6, Vti1a, Plekhs1, Shtn1, Prdx3, Suv39h2, Mllt10, Otud1, Enkur, Thnsl1, Il1rn, Sapcd2, Qsox2, Gpsm1, Gm25541, Gm13421, Ddx31, Gtf3c4, Setx, Prrt1b, Zdhhc12, Fnbp1,
LOC139307843, Nup214, Ciz1, ENSMUSG00000085087, Zbtb34, Zbtb43, Pbx3, Hspa5, Ggta1, Nr4a2, Psmd14, Dpp4, Ifih1, Gca, Bbs5, Ppig, Phospho2, Cfap210, Sp3, Atf2, Ttn, Ube2e3, Selenoh, Med19, Tmx2,
Gm28635, Or5m3b, Ptprj, Celf1, Madd, Nr1h3, Pacsin3, Arfgap2, Pex16, Slc1a2, Apip, Pdhx, Gm13874, Cstf3, Kif18a, Lgr4, Slc12a6, Eif2ak4, Inafm2, Ino80, ENSMUSG00000081416, Haus2, Lrrc57, Cdan1, Tubgcp4,
Zscan29, Trp53bp1, Spg11, Bloc1s6, Bloc1s6os, Gabpb1, ENSMUSG00000098024, Blvra, Ciao1, Tmem127, Bub1, Mertk, Zc3h6, Gm10762, Slc20a1, Gm56350, Idh3b, Vps16, Pced1a, Itpa, Spef1, Cdc25b, Tmem230, Gm14104, Mkks,
Slx4ip, Gm56450, Snrpb2, Kat14, Pet117, Dtd1, Foxa2, Zfp1001, 3300002I08Rik, Tbc1d20, Bcl2l1, Pdrg1, Cdk5rap1, Actl10, Raly, Dynlrb1, Trp53inp2, Cnbd2, Scand1, Aar2, Dlgap4, 4930405A21Rik, Rbl1, Cd40, Ncoa3,
Gm11464, ENSMUSG00000087684, Mocs3, Dpm1, ENSMUSG00000093752, Aurka, Cstf1, Stx16, Taf4, 4921531C22Rik, Osbpl2, Hey1, Zfand1, E2f5, Rbis, Gyg1, ENSMUSG00000097786, Gpr160, Phc3, Ttc14, ENSMUSG00000077559, Mccc1, Mccc1os, Abhd18, D3Ertd751e,
Sclt1, 4930577N17Rik, Elf2, Naa15, 1700007F19Rik, ENSMUSG00000104586, Mme, Ssr3, Kpna4, Nmd3, Map9, ENSMUSG00000102595, Plrg1, Ntrk1, Cct3, Tsacc, Pmf1, Slc25a44, Entrep3, ENSMUSG00000086718, Krtcap2, Trim46, Rab13, Rps27, Dennd4b,
Ints3, Them4, Psmd4, Txnip, Rnf115, Polr3c, Gdap2, Wdr3, Tent5c, Hipk1, Gm43065, ENSMUSG00000088016, Gm43256, Rhoc, Inka2, Dram2, Cept1, Lamtor5, ENSMUSG00000087357, Psma5, ENSMUSG00000085102, Gpsm2, Prmt6, ENSMUSG00000105509, Cdc14a,
Gm18384, Rwdd3, Ube2d3, 4930539J05Rik, Odf2l, Ddah1, Prkacb, Fubp1, Usp33, Srsf11, Lrrc40, Gm43362, Rab2a, ENSMUSG00000083220, Ccne2, Pdp1, 1700123M08Rik, Cibar1, Triqk, Nbn, Wwp1, Ccnc, Map3k7, Fam219a, Dnai1,
Sigmar1, Fancg, Tln1, Creb3, ENSMUSG00000086205, Fbxo10, Anp32b, Stx17, Acnat2, Aldob, Elp1, Abitram, Mup22, Pole3, 4933430I17Rik, Rgs3, Tlr4, Gm11225, Snapc3, Psip1, Rraga, Gm13284, Mir31, Mysm1, ENSMUSG00000086251,
ENSMUSG00000085835, Itgb3bp, Jak1, Mier1, Gm12746, Gpx7, Orc1, Prpf38a, ENSMUSG00000028698, Prdx1, Hectd3, Kif2c, ENSMUSG00000094405, Cdc20, P3h1, AU022252, Ppcs, Zmynd12, Ctps1, Smap2, Mtf1, Zbtb8a, Snora16a, Snhg12, ENSMUSG00000105911,
Rcc1, Fgr, Hmgcl, Lypla2, Cdc42, Tmco4, Gm52956, ENSMUSG00000048406, Dhrs3, 2510039O18Rik, Gm16188, Gm13065, Eno1, Park7, Rer1, Morn1, Mib2, Ssu72, Ccnl2, Ints11, Cptp, Ube2j2, Rundc3b, Phtf2, Tmem60,
Snhg26, Tmub1, ENSMUSG00000105858, Galnt11, Cenpa, Mapre3, Slc30a3, ENSMUSG00000101678, Gtf3c2, Pisd, 4930478P22Rik, ENSMUSG00000107193, Cd38, Gm43184, Gm43183, Tapt1, Gm42984, Lap3, Stim2, Arap2, Tbc1d1, Gm43837, Pds5a, Gm43323, Gnpda2,
Commd8, Fryl, Gm43368, Mob1b, Dck, Gm43449, Cxcl1, ENSMUSG00000106263, Bmp2k, Gm9484, Vamp9, Cops4, ENSMUSG00000087786, Gpat3, ENSMUSG00000087611, Arhgap24, Gm43302, Gbp6, Btbd8, Dipk1a, Pigg, Gm43081, Gm42778, Mn1, Crybb3,
Sgsm1, Sart3, Iscu, Ung, Dynll1, ENSMUSG00000086368, Cox6a1, ENSMUSG00000107288, Pebp1, Fbxw8, Tbx3, Ddx54, Rita1, Gm43420, Tmem116, Erp29, Acad12, Tctn1, Atp2a2, P2rx4, Kdm2b, Gm43412, Zcchc8, Abcb9, Ddx55,
Slc15a4, Gm43474, Mrps17, Nupr2, Gm42467, Gtf2i, Mir7228, Tbl2, Hip1, Mir7034, Tmem120a, Hspb1, Ift22, 4933404O12Rik, Slc12a9, Mospd3, ENSMUSG00000105408, Fam20c, Psmg3, Gm26938, Radil, Trrap, Pdap1, Bud31, Gm42431,
Gtf3a, 4930505K14Rik, Gm42791, 5930430L01Rik, Pon3, Coxfa4, Foxp2, Fam3c, Lrguk, Slc35b4, Bpgm, Luc7l2, Agk, Ssbp1, Arhgef5, Gm44731, Ezh2, Zfp398, AI854703, Tmem176a, Tmem176b, Fam221a, Pals2, Nfe2l3, Crhr2,
Lsm5, Ppm1k, Lancl2, Tigd2, Gng12, ENSMUSG00000053442, Gadd45a, E230016M11Rik, Serbp1, Rnf103, Polr1a, Ptcd3, Vamp5, Mat2a, Particl, Retsat, Elmod3, Eva1a, Gm15864, Pole4, Wbp1, Tet3, Snrpg, Gmcl1, Gm44036,
Copg1, Chst13, Slc41a3, Tmem43, Chchd4, Rbsn, Gm20696, Eif4e3, Brpf1, Gm43935, Creld1, Tsen2, Fbxl14, Bcl2l13, Mug1, Apobec1, Foxj2, Gm26826, Gm18840, Lpcat3, Phb2, Emg1, Atn1, Gm45234, Ptms,
Zfp384, Tulp3, Gm26770, Ybx3, Lrp6, Aebp2, Gm44013, Recql, Golt1b, Rassf8, ENSMUSG00000085658, Med21, Sinhcaf, Mir291b, Tsen34, Mboat7, Rps9, Dnaaf3, Ppp6r1, Gm44878, Kmt5c, Zfp628, Zfp524, Fiz1, Gm44973,
Zfp784, Trim28, Obox4-ps1, Obox4-ps2, Bicra, Fosb, Klc3, Relb, Tomm40, Zfp180, Phldb3, Zfp526, 4732471J01Rik, Ceacam1, Snrpa, Actmap, Itpkc, Coq8b, Supt5, Fam98c, ENSMUSG00000099098, Psmd8, Zfp74, ENSMUSG00000063623, 1700020L13Rik,
Wdr62, Haus5, Gm21982, Lsr, Fam187b, Lsm14a, ENSMUSG00000108732, Pepd, AW146154, Gm20449, Syt3, Myh14, Vrk3, Zfp473, Atf5, ENSMUSG00000074141, Nup62, Fuz, ENSMUSG00000109111, Mir7054, Pih1d1, Aldh16a1, Grwd1, ENSMUSG00000110020, Kdelr1,
ENSMUSG00000087298, Htatip2, Fancf, Fam169b, ENSMUSG00000086628, 6030442E23Rik, 1700011C11Rik, Akap13, Pex11a, Wdr93, Gm44974, Fes, Gm44967, Rps17, Cpeb1, Ramac, Gm45222, Alg8, Thrsp, ENSMUSG00000097749, Gm15635, ENSMUSG00000099137, Gm45344, Lamtor1, Tomt,
Pgap2, Fhip1b, Gm45885, Smpd1, Zfp143, ENSMUSG00000073867, Eif4g2, Far1, Tnrc6a, Xpo6, Tufm, Kif22, Zfp764, Ctf1, Fbxl19, Hsd3b7, Rusf1, Nsmce4a, Btbd16, ENSMUSG00000050189, Pstk, Lhpp, Edrf1, Fank1, Gm45613,
Mtg1, Dusp8, ENSMUSG00000109958, Ctsd, Mcoln1, Fcor, Gm39121, Timm44, Slc10a2, Ing1, Mcf2l, Gm16725, Vps36, Gm45412, ENSMUSG00000109237, Adam9, Tm2d2, Letm2, ENSMUSG00000043794, Ash2l, Brf2, Tti2, Snord13, Gtf2e2, ENSMUSG00000049476,
ENSMUSG00000085445, Klkb1, Sorbs2, Gm45253, Rwdd4a, Trappc11, Fbxo8, Cep44, Cbr4, Palld, Atp13a1, Lpar2, Crtc1, ENSMUSG00000080058, Use1, Jak3, Zfp617, Rab8a, Gm16091, Fam32a, Ap1m1, Slc35e1, ENSMUSG00000097000, Tom1, Gm45822,
Hmox1, Slc10a7, Rbmxl1, Gab1, Gm37352, Farsa, Hook2, Get3, Tnpo2, Dhps, Lonp2, Gm5118, Gm45504, Gm6658, Rbl2, Aktip, Ces1b, Ces1g, Cpne2, Ciao2b, Ces4a, Elmo3, Fhod1, Slc9a5, Zdhhc1,
Ctcf, Gm5914, Dus2, Ddx28, Nfatc3, Slc7a6os, Prmt7, Zfp90, Tango6, Nqo1, Wwp2, Txnl4b, Dhx38, Marveld3, Zfp612, Rfwd3, Fa2h, Maf, Cmc2, Cenpn, Bco1, Osgin1, ENSMUSG00000080549, Mthfsd, ENSMUSG00000097097,
Gm10612, 2810013P06Rik, Def8, Drc4, Tsnax, Gm10719, Gm10715, Cfap300, Cep57, Fam76b, Zfp317, Gm7769, Zfp266, Raver1, ENSMUSG00000086016, ENSMUSG00000111497, Tyk2, Cdc37, Tmed1, Pigyl, Zfp809, Gm48478, Rp9, Dpy19l1, Gm47772,
Septin7, Glb1l2, Ets1, Tirap, Srpra, Foxred1, Zfp202, Gm36435, Kmt2a, ENSMUSG00000110773, Sik3, Bud13, Ppp2r1b, ENSMUSG00000099213, Exph5, Npat, Atm, Cul5, Gm16124, Tspan3, Gm47175, Neil1, Fam219b, ENSMUSG00000097445, Cyp1a2,
Neo1, ENSMUSG00000111232, Fem1b, Rpl4, Zwilch, Dis3l, Mtfmt, Zfp609, BC050972, ENSMUSG00000111631, Mns1, Mapk6, 4933433G15Rik, Cdc50a, 4930429F24Rik, Irak1bp1, Dop1a, Zfp949, 9430037G07Rik, U2surp, Gm28424, Pls1, Xrn1, ENSMUSG00000097777, Atp1b3,
Mras, Cdv3, Dusp7, Tex264, Rassf1, Gnai2, Rbm6, Mst1r, Mir191, Gm23034, Pfkfb4, Gm38004, Nme6, ENSMUSG00000070282, Map4, Scap, Ccdc12, Gm42470, Cnot10, Golga4, Vill, Acaa1b, Oxsr1, Wdr48, Gm2449,
Limd1, Lztfl1, Wdr45, Gm45208, Suv39h1, Usp9x, Ddx3x, Maoa, Klhl13, Gm14523, Slc25a5, Rpl39, Slc25a14, Rap2c, Hprt1, ENSMUSG00000087365, Rtl8a, Hmgb3, Bcap31, Abcd1, Irak1, Mir718, Mir5132, Mecp2, Pls3,
Klhl15, Maged1, Spin4, Las1l, Igbp1, Foxo4, Med12, Phka1, Gm14860, Uprt, Pgk1, 2810403D21Rik, Chm, Nap1l3, Rnf128, Maged2, Eif1ax, Pir, Msl3, Gm28095, Gm24075, Efhc1, ENSMUSG00000102766, Ptp4a1, Gm3052,
Rev1, Gm16151, Nck2, Gm29453, Gls, Ormdl1, Pms1, Gm28778, Mars2, Aox3, Ndufb3, Hycc2, Gm20257, Stradb, Eef1b2, Ndufs1, Creb1, ENSMUSG00000102140, Gm28845, Rpe, Rufy4, Zfp142, Bcs1l, Zfand2b, Ankzf1,
Atg9a, Chpf, Tmem198, Wdfy1, Nucleolin, ENSMUSG00000073627, Pde6d, Gigyf2, Gm38365, Ugt1a6a, Per2, Capn10, Septin2, Sept2, Stk25, Gm28536, D2hgdh, Phlpp1, Gm20753, Rnu4atac, ENSMUSG00000107722, Tfcp2l1, Gm3508, Ptpn4, Tmem37,
Insig2, Ccdc93, Slc35f5, Yod1, Ctse, Gm29103, Elk4, Gm28040, Golt1a, Kiss1, Tmem183a, Adipor1, Kdm5b, Timm17a, Nav1, Rnasel, C230024C17Rik, Cryzl2, Klhl20, Gorab, Gm16548, Tiprl, Gm37469, Tada1, Tmco1,
Uhmk1, 4930500M09Rik, Tomm40l, Ufc1, Alyref2, ENSMUSG00000091993, ENSMUSG00000094668, ENSMUSG00000104351, Fh1, Cep170, Smyd3, Ahctf1, ENSMUSG00000073486, H3f3a, H3f3aos, Sde2, Gm37986, Bpnt1, Rps6kc1, Gm37887, Ginm1, B430219N15Rik, Gm24374, Epm2a, ENSMUSG00000019865,
Vta1, Gm47710, Ifngr1, Rpl32l, Vnn1, Stx7, L3mbtl3, Rnf146, Gm30698, Gm48215, Rsph4a, Gm47485, Tube1, Fam229b, ENSMUSG00000111055, ENSMUSG00000038491, Afg1l, Crybg1, Ascc3, Nus1, Fabp7, Lims1, Septin10, Sowahc, Micu1,
Gm48086, Eif4ebp2, D830039M14Rik, Gm47595, Aifm2, Hk1, Supv3l1, 4930507D05Rik, Mypn, Arid5b, Cisd1, Zwint, Gstt1, Pcbp3, Or1i2, Gm47015, Polrmt, Polr2e, Fam174c, Lmnb2, Map2k2, Tbxa2r, Hmg20b, Fzr1, Ncln,
BC025920, Slc41a2, Tcp11l2, ENSMUSG00000089451, Gm19989, Scyl2, 1500026H17Rik, Gm17745, Nr2c1, 5730420D15Rik, Atp2b1, Galnt4, Gm48768, Ccdc59, Mettl25, E2f7, Zdhhc17, Thap2, Frs2, Nup107, Saxo6, Helb, Gns, Xpot, Rxylt1,
Atp23, B4galnt1, Mbd6, ENSMUSG00000092593, Mars1, Lrp1, ENSMUSG00000040195, Nabp2, Gm26347, Pa2g4, Suox, Mmp19, Patz1, Mtfp1, Gas2l1, Mrps24, Nudcd3, A730071L15Rik, Igfbp1, Egfr, Gm23582, Fam161a, ENSMUSG00000085772, Ubtd2, Slu7,
Clint1, Rack1, Gm25296, Trim7, Tbc1d9b, Col23a1, Cdkl3, Tcf7, Hspa4, Gm12212, Kif3a, A430108G06Rik, Slc22a5, Atox1, Arf1, Rai1, Tmem11, ENSMUSG00000072847, Zswim7, Ttc19, Lrrc75a, Mmgt2, ENSMUSG00000086490, Elac2, Zkscan6,
Tmem220, Adprm, Sco1, Borcs6, ENSMUSG00000072809, Tmem107, Vamp2, Ctdnep1, Elp5, ENSMUSG00000105100, Dvl2, Asgr1, Rabep1, ENSMUSG00000084599, Pafah1b1, Tsr1, Rtn4rl1, Slc43a2, Coro6, Poldip2, Vma12, Cdk5r1, Slfn9, Wfdc21, Rnft1,
Dhx40, Septin4, ENSMUSG00000077706, Cox11, Stxbp4, Utp18, Mbtd1, Nme2, B230206L02Rik, Lrrc59, ENSMUSG00000089404, Snx11, Osbpl7, Gm11574, Pip4k2b, Mir8102, Snora21, Rpl23, Cdk12, Nr1d1, Msl1, Smarce1, P3h4, Psmc3ip, Wnk4,
Becn1, ENSMUSG00000065251, Arl4d, Asb16, Grn, Ccdc43, Wnt9b, Tlk2, ENSMUSG00000099681, Tex2, 1810010H24Rik, Apoh, E030025P04Rik, Gna13, Gm11696, Cpsf4l, Gga3, Mrps7, Erln, Srp68, Foxj1, Gm16045, Gm11724, Cant1, ENSMUSG00000085548,
Gaa, Mcrip1, Aspscr1, Cenpx, Lrrc45, Gps1, Rfng, ENSMUSG00000082510, Narf, Dtnb, Ubxn2a, Hs1bp3, ENSMUSG00000111889, Rhob, Sdc1, ENSMUSG00000096940, Rad51ap2, Gm48558, Odc1, Rps7, Hbp1, Polr1f, Tspan13, Gm47375, Eapp,
ENSMUSG00000096349, Ppp2r3c, Prorp, Psma6, Nfkbia, Gm22973, Trappc6b, 9330151L19Rik, Gm49383, Cdkl1, ENSMUSG00000020992, Dact1, Jkamp, Zbtb1, Hspa2, 4930426I24Rik, Plekhg3, Mir5135, Max, Gphn, Gm48226, Atp6v1d, Eif2s1, Erh, Slc39a9,
Cox16, Gm48242, Riox1, Gm26571, Acot3, Fam161b, Coq6, Tmed10, Gm47819, Tgfb3, Gm48008, Gpatch2l, Pomt2, Snw1, Spata7, Nrde2, Tc2n, Cpsf2, Ndufb1, Itpk1, Ubr7, Gm20604, Gon7, Gm28051, Otub2,
Ifi27, Gm28577, Gm47650, Ccdc85c, Gm19605, Wdr20, Eif5, Mark3, 2810029C07Rik, Klc1, Inf2, Akt1, Brf1, Esyt2, Gm48079, Rapgef5, Dnah11, Sp4, Akr1c20, Gm47323, Lgals8, Tbce, Vps41, H2bc22, H2ac22,
ENSMUSG00000106281, H2bc12, C230035I16Rik, Gm11343, Carmil1, Cmah, Gm11344, Psmg4, 1700011B04Rik, Ppp1r3g, Fars2, Lyrm4, Gm48763, Eef1e1, 4930471G24Rik, Zfp169, ENSMUSG00000053181, Ninj1, Card19, Secisbp2, Gm37872, Faf2, Lman2, Grk6, B4galt7,
Caml, B230219D22Rik, Pcbd2, ENSMUSG00000110477, ENSMUSG00000021557, ENSMUSG00000114526, Platr25, Prxl2c, Slc71a2, Gm28557, Zfp595, Zfp429, ENSMUSG00000113790, Slc9a3, Gm47470, Rfesd, ENSMUSG00000089827, Lysmd3, Gm22778, Fam151b, Wdr41, Ankra2, Utp15, ENSMUSG00000114689, Mccc2,
Ercc8, Ndufaf2, Depdc1b, ENSMUSG00000090358, Gpbp1, Gm15288, Map3k1, ENSMUSG00000085204, Plpp1, ENSMUSG00000093072, Pelo, Tcstv6a, Cep15, Gm49355, Gm48163, Rpl15, Nkiras1, Saysd1, Pde12, ENSMUSG00000096052, Mir7672, Gm35164, Chdh, Dcp1a, Arhgap22,
Fam25a, Gm49034, ENSMUSG00000089901, Txndc16, Gpr137c, Cgrrf1, ENSMUSG00000061510, Tmem260, Tep1, Gm26782, Gm49342, Pnp, Supt16, ENSMUSG00000097533, Mettl3, 1700123O20Rik, Pabpn1, Dcaf11, ENSMUSG00000053588, Irf9, Cryl1, Ift88, Gm9012, Tnfrsf19, Sacs,
Ctsb, Xkr6, Pinx1, Kif13b, Gm48449, Chmp7, Bin3, Nudt18, Dmtn, Itm2b, Esd, Lrch1, Sugt1, Tbc1d4, Uchl3, Lmo7, Ubac2, ENSMUSG00000102112, Clybl, Ghr, Rimoc1, Gm2093, Card6, Adamts12, Gm5468,
Mir7212, ENSMUSG00000068964, Marchf6, Sdc2, Gm34529, Slc25a32, Dcaf13, Gm24751, Eif3e, Ebag9, Rad21, Sack1a, Atad2, Fbxo32, Gm15943, Efr3a, Phf20l1, Zfat, Ly6c1, Zc3h3, Zfp623, Sack1h, Iqank1, ENSMUSG00000115946, Gpaa1,
Cyc1, Kifc2, Zftraf1, Rpl8, Ift27, Gm49694, Cimip4, Gm49481, Mpst, ENSMUSG00000115854, Gm36738, Card10, Pdxp, Lgals1, Micall1, ENSMUSG00000092494, Rps19bp1, 8430426J06Rik, Srebf2, Gm49502, Cenpm, Gm19267, Poldip3, Rnu12, Cyb5r3,
Arfgap3, Siral2, Lncppara, Gtse1, Brd1, Zbed4, Dennd6b, C230037L18Rik, Gxylt1, Gm49437, ENSMUSG00000116506, Lmbr1l, Gm16537, Cox14, Cers5, Nr4a1, Slc61a1, Myg1, Pde1b, Anks3, Dnaaf8, Sec14l5, Usp7, Clec16a, Txndc11,
Ntan1, ENSMUSG00000099314, Mir484, Ube2v2, Gm49595, Mapk1, Hic2, Gm49573, Med15, Arvcf, ENSMUSG00000087556, Abcc5, Alg3, Eef1akmt4, Gm49518, Mir28a, Il1rap, Gm26569, Rnf168, Gm15829, Fam162a, Mix23, Lrrc58, Arhgap31, Ccdc191,
Qtrt2, Atg3, Slc35a5, Pcnp, Tbc1d23, Mrpl39, Cct8, B130034C11Rik, Bach1, Scaf4, Mrps6, Slc5a3, Gm49711, Hlcs, Ripply3, Pigp, Ttc3, Get1, Mx2, Prdm15, A630089N07Rik, Gm41517, Serac1, Gtf2h5, Rnaset2b,
Gm49721, Igf2r, ENSMUSG00000089525, Mrpl18, Tcp1, Rgmb, Gm5092, Zfp51, Gm49691, Zfp52, Zfp995, Amdhd2, Mlst8, Nherf2, Zfp598, Msrb1, Nme3, Gm50367, Fbxl16, Jmjd8, Wfikkn1, Decr2, Smim29, ENSMUSG00000116884, Ilrun,
Taf11, Anks1, Gm49839, ENSMUSG00000066170, ENSMUSG00000097714, Brpf3, Cdkn1a, ENSMUSG00000117050, Zfand3, Gm50019, Rsph1, Pknox1, ENSMUSG00000093323, Gm50455, Cyp4f17, Cyp4f16, Adamts10, H2-K1, Hsd17b8, Slc39a7, Rxrb, Tsbp1, ENSMUSG00000082103, Atf6b, C2,
Gm20547, Neu1, H2-Q4, ENSMUSG00000079505, H2-Q6, H2-Q10, ENSMUSG00000073405, BC023719, ENSMUSG00000092366, Or2h2, H2-M3, Tnfrsf21, Rrp36, Ppp2r5d, Ubr2, Ccnd3, Nfya, Oard1, Pot1b, Zfp119b, Fem1a, Kdm4b, Micos13, Khsrp, Rab31,
Ndufv2, Washc1, Ddx11, Lclat1, Memo1, Dpy30, Gm9351, Strn, Heatr5b, Gpatch11, Cox7a2l, ENSMUSG00000117446, 2010106C02Rik, Epas1, Ttc7, 4833418N02Rik, Msh2, Msh6, Gm20939, Kif5b, ENSMUSG00000117519, Thoc1, Ss18, Rnf138, Asxl3,
Fhod3, ENSMUSG00000054745, Sft2d3, Nrep, Gm10549, Sil1, Gm50149, Ankhd1, Hdac3, Rell2, AC163347.1, Chsy3, Rbm22, Arhgef37, Nars1, Sec11c, Ldlrad4, Myo5b, ENSMUSG00000088689, BC031181, Gm50313, Ctif, Smad2, Ark2n, ENSMUSG00000056682,
Hsbp1l1, Ctdp1, Atp9b, Ptgr3, Rttn, Mir6359, Tmx3, Ppp6r3, Rbm4b, Tigd3, Stip1, Naa40, Plaat3, Slc22a27, Nxf1, Ubxn1, Ints5, B3gat3, ENSMUSG00000114220, Incenp, ENSMUSG00000118100, Gm50324, Myrf, Pepf, Cep78,
C130060C02Rik, Vps13a, ENSMUSG00000046388, ENSMUSG00000053279, Klf9, Apba1, Cdc37l1, ENSMUSG00000100075, Cd274, A930007I19Rik, ENSMUSG00000098670, Ifit1bl1, Mir107, Marchf5, Cpeb3, Arhgap19, Dnmbp, Slf2, Poll, Dpcd, Kcnip2, Armh3, 4930505N22Rik, Gm50306, Pdcd11,
Atp5mk, Vwa2, Cacul1, Sfxn4, Csf2ra, Cdnf, Msantd7, Hspa14, Prpf18, Bend7, Itih2, Gm37851, Ankrd16, Fbh1, Stam, Stamos, Arl5b, Nsun6, Tubb4b, Entpd2, Abca2, Edf1, Med22, Rpl7a, Gm23969,
Slc2a6, Dync2i2, Nup188, Dolk, ENSMUSG00000075416, Ass1, Ptges2, Cdk9, Mir2861, Mir3960, Gapvd1, Fbxw2, Cutal, Phf19, Dennd1a, Orc4, Mbd5, Cacnb4, Gpd2, ENSMUSG00000054181, Gm13559, Cobll1, Ttc21b, Dcaf17, Mettl8,
Dync1i2, Slc25a12, ENSMUSG00000064263, Cdca7, ENSMUSG00000087176, Mir10b, Gm28230, Hoxd4, Cwc22, Nup35, Calcrl, Slc43a1, Psmc3, Gm13778, Dgkz, ENSMUSG00000085976, Tspan18, Ext2, Abtb2, Pax6, ENSMUSG00000096764, Emc4, Zfp770, Cdin1, Gm13977,
Bub1b, Rad51, Dnajc17, Zfyve19, Snap23, ENSMUSG00000065083, Ubr1, Tmem62, ENSMUSG00000105465, Eif3j1, ENSMUSG00000104603, Shf, Coxfa4l3, Dtwd1, Fam227b, Usp8, Ap4e1, Pank2, ENSMUSG00000082044, Snap25, Rbbp9, A930019D19Rik, Zfp937, Nanp, Nsfl1c,
Ttll9, Tm9sf4, Snta1, Necab3, E2f1, Eif2s2, Map1lc3a, Acss2, Uqcc1, Cpne1, Rbm12, Gm28036, Src, Tti1, Rprd1b, Dhx35, Mafb, Stk4, Dbndd2, Pigt, Slc12a5, Ube2v1, Pard6b, ENSMUSG00000087648, ENSMUSG00000080415,
ENSMUSG00000085369, Pfdn4, Rbm38, Pck1, Gnas, Fndc11, Gmeb2, Zgpat, Arfrp1, Ca2, ENSMUSG00000048106, Hps3, Prkci, Fxr1, Gm43077, Afg2a, Nudt6, Plk4, Mfsd8, Gm2011, Ndufc1, Serp1, Eif2a, ENSMUSG00000048916, Ccnl1,
Gm37305, Trim59, Sptssb, Bche, Lrat, Rbm46os, Fgg, Gm19439, Mef2d, Mtx1, Muc1, Dpm3, Gm15417, Cks1b, Shc1, ENSMUSG00000105350, Snx27, Pogz, Rfx5, Zfp687, ENSMUSG00000085956, Mindy1, Mcl1, Mtmr11, Sf3b4,
ENSMUSG00000097204, Pex11b, Gm42957, Prkab2, Pde4dip, Man1a2, Vangl1, ENSMUSG00000089916, Sike1, Phtf1, Phtf1os, Lrig2, ENSMUSG00000105659, Ppm1j, Gnai3, Wdr47, Slc35a3, Snx7, Ptbp2, Gm10652, Gclm, Fnbp1l, Arln, 4933405D12Rik, Usp53,
Sec24d, ENSMUSG00000086679, Larp7, Zgrf1, 6330410L21Rik, Casp6, Papss1, Gimd1, Gm23196, ENSMUSG00000106069, Bdh2, Gm16559, Pdlim5, Gbp3, Pkn2, 9530052C20Rik, Gm43646, Gm43573, Zzz3, Cth, Ankrd13c, Bpnt2, Nsmaf, Ca8, Gm11827,
Tmem64, Mir6400, Cfap206, Tzmp1, Dnaja1, Mir207, ENSMUSG00000094959, ENSMUSG00000095871, Mir5123, Nol6, Ubap1, Ccl27a, Stoml2, Unc13b, Reck, Grhpr, Trmt10b, Dcaf10, Ccdc180, Ncbp1, Tstd2, Trmo, Tgfbr1, Fktn, Snx30,
Mup10, Mup11, Mup-ps16, Col27a1, Gm11266, Focad, Mtap, Jun, Cyp2j9, Cyp2j5, Nfia, Dock7, Pgm1, Dnai4, Magoh, Txndc12, Btf3l4, 9630013D21Rik, Atpaf1, Rad54l, Nasp, ENSMUSG00000086890, Dynlt4, Btbd19, Plk3,
Slc6a9, Exo5, Trit1, Macf1, Rragc, Gm12905, Snip1, Thrap3, Map7d1, Zmym6, Ccdc28b, Txlna, Col16a1, ENSMUSG00000085517, Pum1, Ptpru, Srsf4, Ppp1r8, Aunip, Mtfr1l, Ldlrap1, Tcea3, Hnrnpr, Usp48, Pla2g2c,
ENSMUSG00000092909, Rcc2, ENSMUSG00000103366, Fblim1, Kazn, Gm22039, Tardbp, Ube4b, Tmem201, Spsb1, Gm13067, Gpr157, Gm53001, Rere, Dffb, Cep104, Prxl2b, Gm16008, 9430015G10Rik, Krit1, Ankib1, Steap1, Pclo, Gnat3, ENSMUSG00000086769,
Gm43611, Insig1, En2, Rbm33, Nom1, Cgref1, Abhd1, Mrpl33, Fosl2, Poln, Haus3, Rnf4, Tnip2, Hgfac, Gm43377, Acox3, Wdr1, Gm7854, Slit2, Ccdc149, Smim20, Fam114a1, Mir574, Wdr19, Apbb2,
Atp10d, Cenpc1, Ugt2a3, Utp3, Gm6366, Cox18, Afm, Pf4, ENSMUSG00000088949, Paqr3, ENSMUSG00000089809, 2310034O05Rik, Ptpn13, Aff1, Thoc2l, Lrrc8b, Zfp326, Atp5me, ENSMUSG00000118523, Dgkq, Golga3, ENSMUSG00000086247, Ep400, Gm15559, Pus1,
Tfip11, Grk3, Mmab, Mvk, Rnf10, Srsf9, Cit, Gm43052, ENSMUSG00000085708, Sdsl, Aldh2, Gm42879, Ift81, AI480526, Hpd, Mlxip, Gm15747, Vps33a, Ogfod2, ENSMUSG00000085433, Pitpnm2os2, Mphosph9, Mtrfr, Rilpl2, Snrnp35,
Glt1d1, Ran, Nipsnap2, Chchd2l2, Caln1, Gtf2ird1, ENSMUSG00000072573, Wbscr25, Rhbdd2, Sh2b2, Cux1, Ephb4, Epo, Gnb2, Tfr2, Irs3, Agfg2, Ppp1r35, ENSMUSG00000089783, Gm43645, Sun1, Ints1, ENSMUSG00000084934, Fam220a, Smim10l3,
Ccz1, Arpc1a, Arpc1b, Cdk8, Mtif3, B3glct, Gng11, Asb4, Tfec, ENSMUSG00000043340, Snd1, Impdh1, Copg2, ENSMUSG00000085321, Plxna4os1, Stmp1, Trim24, Atp6v0a4, Zc3hav1, Ift56, Kdm7a, Gm49041, Rny3, Rny1, Pdia4,
Krabd3, Gm16630, Hoxa5, Gm24355, ENSMUSG00000108081, Plekha8, Abcg2, Herc3, Gm8574, Smyd1, Krcc1, Mir8112, Kdm3a, Usp39, Gcfc2, Hk2, Mogs, Exoc6b, Nat8f5, Nat8f6, Nat8f1, Gm43917, C87436, ENSMUSG00000101655, Mcm2,
ENSMUSG00000060416, Cfap100, Klf15, Gm45901, ENSMUSG00000089781, ENSMUSG00000108574, Frmd4b, Foxp1, Rybp, Itpr1, ENSMUSG00000098674, Srgap3, Gm44081, Camk1, Rpusd3, Cidec, Zfand4, Bms1, Wnt5b, Kdm5a, Il17ra, Gm16556, Ltbr, Tnfrsf1a, Clec2d,
2310001H17Rik, Gm47861, Etv6, Pde6h, Pik3c2g, Slco1b2, Pyroxd1, Sspn, Tm7sf3, Bmal2, Klhl42, ENSMUSG00000085355, Gm24537, Zfp579, Gm45069, Zfp28, Zfp418, Zfp606, Zfp110, Ube2m, Selenow, Dhx34, Bbc3, Gm45510, Tmem160
